FOXF1 (forkhead box F1)
Homo sapiens, ChEA3, Enrichr query co-occurrence library

Content: the 300 genes that most often appear with the factor in gene lists submitted for enrichment analysis

Co-occurring genes (298):
CXCL10, DLEC1, KLF4, COL1A1, TBX3, FOXF2, CCN2, PDGFRA, TIMP3, EPAS1, IGFBP3, EGR1, BHLHE40, CCN1, CCL2, PXDN, TINAGL1, TBX2, FOS, SERPINE1, COL3A1, COL4A1, EDNRB, ADAMTS1, WNT5A,
COL5A1, CAV1, DDR2, AURKB, MGP, TGFBI, DCN, OSER1, CAVIN2, GNG11, GATA6, ACTA2, PTGS2, COL4A2, EFNB2, CXCL12, BMP4, GATA2, THBS1, TMEM100, IGFBP7, MFAP4, CYP1B1, PLPP3, MMP2,
IGFBP5, TAGLN, AQP1, CRISPLD2, ATF3, ID3, NRP1, TNC, MYL9, HOXA5, PXMP2, NPRL3, IGFBP6, GREM1, CDH11, FOXC1, LOXL2, NR2F2, LUM, TCF21, MAFB, KLF2, SERPINB8, FLT1, PCDH7,
FOXC2, SNAI2, LOX, LEF1, SFRP1, ID1, SLIT2, IL6, SMAD6, POSTN, TGFBR3, LRRC32, MEIS1, CCND1, ETS1, EFEMP1, THBD, MYLK, JUN, SOX9, TGFB2, PLAT, IER3, COL1A2, CDH5,
TGM2, DPYSL2, VCAM1, MLF2, MEIS2, AKAP12, DUSP12, BMP2, ITGA8, GATA3, VCAN, CFH, PDGFRB, PRRX1, SMIM29, FLI1, NR2F1, PTP4A3, GDF15, EGR2, THBS2, FN1, S1PR1, TWIST1, GJA1,
LPAR1, COL6A3, KDR, HLX, GBP2, CEBPD, BMP6, RGCC, CNN1, SPARC, FOSL1, SOX17, MAF, C3, TNS1, TM4SF1, EDN1, COL6A2, TXNIP, MAMDC2, COL5A2, HOOK2, PRSS23, PHLDA1, HEY1,
CRYAB, RGS2, EDNRA, PRDM1, INHBA, IFITM1, GEM, FBLN1, PTX3, TEK, SGK1, FBLN5, RHOB, PITX1, FBN1, MEF2C, GADD45B, MRTFA, GAS1, MN1, FZD4, ADM, BGN, VSIG2, HOXB2,
HAND2, SVEP1, PLAU, VEGFC, MCAM, ACVRL1, COL18A1, CXCR4, NR4A2, EBF1, STC2, OGN, MME, NID1, ENG, LMO2, EMP1, FOXQ1, COL6A1, IGFBP4, ACKR3, CPA4, LIMS2, CH25H, ADGRA2,
CAVIN1, FST, TFAP2A, JUNB, VEGFA, SULF1, BDNF, TGFB1I1, SLCO2A1, MSX1, ID4, TWIST2, COLEC11, GUCY1A1, RHOJ, PTGS1, PTN, HTRA1, NID2, CLU, IGFBP2, GPX3, SERPINE2, TIMP1, CDKN1A,
SOCS3, PGF, ERRFI1, COL12A1, VIM, ACTG2, SOX7, DUSP5, CCND2, RGS16, PDPN, LRIG1, SPARCL1, ZFP36, FLNC, FMO4, OLFML3, HAS2, DHRS3, RGS5, ADAM12, COL13A1, AXL, S1PR3, ITGA5,
MYH11, EMP2, IFITM3, DUSP6, ALDH1A3, PITX2, CXXC1, FBLN2, SMAD7, PPARG, PCOLCE2, THY1, LIF, ENPP2, LTBP1, FGFR2, DDIT4, SLIT1, CLDN5, IRF8, IRF1, HEG1, SEMA3C, PODXL, LOXL1,
ZEB2, ZBTB16, STC1, SERPING1, DES, TMEM47, PTGIS, ALDH1A2, PTPRB, LTBP3, CD44, CAMK2N1, RGS4, PRICKLE1, FOSB, CCDC80, PMAIP1, ALDH1A1, ANXA1, PARM1, IGF2, MSX2, CXCL2
